Transcription factor: IKZF3 (IKAROS family zinc finger 3)
Species: Homo sapiens
Database: TFLink, small- and large-scale evidence

Targets (2690):
DENND2B, SSTR5, MORF4L2, ARC, KCTD19, ELAPOR1, BIVM, PDHA1, NEMP1, DENND3, SUMO2, CUL7, TFAP2A, XPNPEP1, CYB5R3, DPYSL2, RELL1, HNRNPUL2, LMX1B, PLPP6, MYO3A, CLN6, ZNF646, SBDS, TRIM41,
PPP1R7, GLRX5, TRIP6, SP3, SYNGAP1, ILF2, ARL8B, IKZF4, SVBP, CASTOR1, MAPK13, SNX11, TBC1D4, KCP, RNF227, SETD5, NUDT4, MCM6, COX7A2L, C6orf141, MANSC1, AJUBA, ZYX, H2BC5, CFAP65,
FUNDC1, COMT, PCID2, OTULIN, UBE2R2, SEMA3C, GCHFR, PHLPP1, GNAQ, COQ2, CPNE8, DTNA, ARHGEF37, KCTD3, KLHL27, GTF2H4, FANCC, SNAP47, ANKRD33B, DXO, DCUN1D3, IFNAR1, PPP1R3D, TBL1X, CREBRF,
ANKRD20A3P, TESK2, TIMM9, IGF2BP1, WDR13, DNAJC21, TTC39B, TCEA2, GNG5, PSMB9, CLHC1, LTAP1, BRD4, HSP90AB1, CUL4A, TPM3, ARL6IP1, HTATSF1, MECOM, STX12, SEC13, FZD5, DLX1, ANXA5, PROX1,
PCNA, DARS1, NUP107, ARHGEF17, ATN1, ZBTB25, FADS2, ACTN3, SHF, MAT2A, TK2, ST7L, DPF1, ANXA11, LRTOMT, ARID1A, ATOH8, MAP2K5, PFKFB2, SPAG9, ZBTB26, SPAST, NFASC, TTC6, MIB2,
MCOLN3, GOLM2, BATF3, DPY19L4, KCNIP3, PKN2, FBXO28, NUSAP1, NDST1, TOP2A, SNU13, TMEM150C, CUEDC2, SP4, OTUB1, IL18R1, RPL22, TMEM167B, C2orf69, ELOVL2, POLR3C, SAP30, TRABD2B, MEIS2, ISG15,
C17orf113, TMEM231, EPM2A, MYO1E, GON7, DHRS11, FBXO36, MIPOL1, PRPF19, CDH23, TEAD4, MATCAP2, MMP11, DRAP1, STIMATE-MUSTN1, TXN2, NFATC3, ZMYM2, RMC1, TXNL1, SUN1, SLC39A3, NOXA1, DNM1, MXI1,
NUMBL, LBX2, MCUB, RAP1GAP2, CCDC77, BMPR1A, HLA-DPB1, TIPARP, RPS29, DSTN, SRF, ZCCHC24, RIF1, ERMAP, DLL3, TBL3, EYA1, ADORA2A, CHAMP1, ZBBX, CTNNB1, DLG1, FASN, TIPRL, MARVELD2,
GJA1, AASS, ZFYVE9, FOXL1, SMG5, PNRC1, PTGFRN, CENPU, CACNG2, CDKN2C, NECTIN2, PLCE1, PSD2, BAHCC1, SLC17A5, UNC5C, CCPG1, ATP5MC1, CTXN2, NECAB3, TSKU, BBS9, RGS16, CUL3, PHTF2,
PURG, PPP6R2, KDM4A, RPS7, NBEA, RBPJ, WIPF2, KDELR1, GAB1, PXK, ZBED8L, TM2D2, SOCS3, CFAP276, GDE1, PPP4C, LYST, KPNB1, SLC25A45, SMARCA2, GDF6, RGP1, MTNAP1, RAB5A, PHLDB1,
RNF43, TNFRSF19, PLCXD2, RAC1, SDCCAG8, UBE2W, TMEM91, PSMA1, HELB, JUNB, NAA50, RTL5, GMDS, G6PC3, P2RX2, RORA, NCOA7, KHSRP, RPL3, TMEM272, UPP1, FRMD8, NR4A3, PROCR, TRIOBP,
AHR, AK1, PNPLA6, DDX59, MAPK4, SPTBN1, C12orf57, ZBTB7C, SLC75A1, ZNRD2, FUT1, MEGF11, ZNF33A, CD37, NUDT2, ATF7, HAGH, N4BP2L2, TUSC3, ZNF843, NFKB1, RRN3, MBTPS2, TASOR2, CASZ1,
DPAGT1, BMF, ST3GAL1, SLC39A13, INTS4, PA2G4, SEMA6D, MAP4K2, ROBO2, KCNG1, ANKRD28, RXFP4, ZBED3, VBP1, RMDN3, FCSK, TSPAN10, NR1D1, RNH1, LMNB1, RNASE4, UBE2O, MLLT3, KCNJ5, CAST,
RALGAPB, C2, RRM2, CBL, TTC9C, RGS20, LUZP1, TRIM11, ZBTB41, USP53, DUSP13B, ATG2A, MFSD6, ESS2, DOCK5, MIMS2, FAM53C, PGAP2, RAB2A, CAPZA2, ANXA4, TMEM64, ANKRD18A, CD68, SLC49A4,
PROSER3, GEMIN8, REEP5, STX8, ARL2-SNX15, NF1, DHX33, L3MBTL1, NDUFC1, SGK3, TSPAN12, GPR108, ANK1, ITFG2, CCDC192, SLC9D1, PGAP4, EML3, VPS29, CYFIP1, TTC38, IGF2BP2, ICE1, FAM120A, HYOU1,
ATP13A4, KLHDC9, SH2D3C, GBX1, PIGBOS1, KDELR3, DCPH1, LIG1, FAM169A, PSMA3, CADM1, PROS1, PHAX, TBC1D13, GINS1, OTUD7B, LRIG3, TARS1, H3-3A, SND1, GSTCD, WDR90, PIERCE2, UTRN, GLDC,
KLHL12, SLC39A11, LRRCC1, MYO1B, GEMIN6, ARID4B, PPP1R9A, PDHX, GBA2, CCDC106, CIMIP6, SNRPC, RNF41, FGL2, ARMC5, ANG, KMT2C, PRPF4, HSPB6, SNX25, RPL6, CNN3, RPL24, MCU, MPC2,
SLC41A1, MTF2, MAP4K4, TMEM263, ADK, BOP1, CPNE2, ELAC2, CBX8, ULBP1, RPL17-C18orf32, ARRB1, COL14A1, DR1, ZNF862, DDX42, LAPTM4A, PIN4, ABR, COCH, YBX3, POMP, OSTM1, NAB1, POLR3E,
CISH, PARP12, C5orf34, CPT2, NEIL1, CDC42BPB, GPR158, STC2, NOAZFP, FAT4, RBBP9, STK10, TCEAL9, NFKB2, CDK5RAP2, ZNF225, JMJD4, BTF3L4, GAA, PIM1, MAPKAPK5, DDX18, CALD1, PRRT2, DEPP1,
RERE, RBM20, ATXN2L, UACA, CDKL5, CBFA2T2, CENPT, SESN3, DIAPH1, TRAPPC3, PIP4P1, NOL4L, USP9X, PLXDC1, DAB1, WDR82, PUM3, ZMIZ1, GPX8, BEST3, UBXN7, SCOC, PLCD1, RMND1, PRCC,
SCN4B, JADE2, LRRK2, TMX1, TICRR, SAMD11, ARHGEF3, UNC119, PIGX, ORC2, HPCAL1, LURAP1L, FAHD1, UBA5, EMP2, GFER, KYAT3, ERI2, TP53INP2, TMEM79, SMARCD2, RPS27A, VASH2, KCNH1, MAPT,
TMTC1, ZNF644, SORCS2, CYTH1, ASIC1, SNAPC5, IFT52, EIF3F, DOP1B, ADM, SAXO5, ASB6, ENKUR, TMEM181, PIP4P2, SCN1B, BPTF, SALL2, PNCK, LOXL1, SERTAD4, ETV3, PIGZ, ZNF710, THEM6,
DZANK1, SMNDC1, TOMM20, AHCYL2, ZDHHC23, CFDP1, NPC2, EMC4, FAM174B, HIBADH, TBKBP1, PWWP3A, PAXBP1, SHOX2, FTO, PLS1, DHX38, CLU, TLCD2, TIAM1, TAB3, FKBP7, MSH5, CFAP52, BRD2,
LGI4, SDCBP2, SLX4IP, TAOK1, CLIC1, UBXN2A, MYLIP, UBE2L5, RNF122, PDCD4, DRG2, BFSP1, TAF13, TEDC1, RTN3, EARS2, ABCF3, HAPLN1, ITPK1, UBE2G1, SDC1, ABI2, TMT1B, PLEKHA5, YPEL1,
BRPF1, PLEKHG3, ANO6, RNF40, KLLN, MAPK1IP1L, FRMD6, TCF4, PLCD3, DNAJB12, U2SURP, DAPK3, ENPP3, DHX16, PEDS1-UBE2V1, CDC25B, DDIAS, TLE4, LARGE1, S100A2, FKBP9, ARRB2, RBM47, NAXD, ANKRD13C-DT,
NR4A1, SEPTIN10, TMEM234, ZEB2, PLLP, RHOQ, CA2, CSRP2, SBK1, SF1, PHF1, PIK3IP1, CSTF1, PCK1, NRP1, ALPK2, PRAG1, NUDT4B, WDR7, ZNF625, DLX4, PKM, RASA1, PFKM, MMS19,
TLE1, TFDP1, FOXP2, SNRPA1, CTH, MAGI1, RSPH3, BARD1, VCL, MSX1, LTBP3, PIGL, RILPL1, MBNL1, ELP6, ERBB4, CABLES1, SRFBP1, MAP4K3, ING3, PSEN2, CNOT12, UPF3B, EEF2KMT, CIART,
INTU, ODAD3, TAF11, TMEM200B, PLEKHG2, CCDC47, DIPK1B, DERA, CLTB, NRSN2, ADAP1, TRIM36, DHPS, EFHB, ACTG1, GPX1, SLC12A6, SCAI, FGFR1OP2, STK3, PPM1H, KDM6B, APC2, MAPKAPK3, USP31,
INTS8, CSRNP3, PPP2R5B, ATG4A, ZNF585A, TMEM121, PARP2, GPNMB, MRPS11, MRPL17, CHD3, PCOLCE, RPL27, CMC1, RAB27A, PTPA, KBTBD2, HNRNPUL2-BSCL2, EBPL, SCFD2, ZNF823, GSE1, ADCK1, BAZ2B, HNRNPK,
STXBP6, GNG12, EMSY, WRAP53, GRSF1, LRP1B, TSR1, MRPL34, DVL3, CTNNA1, POLR2B, YAP1, BTG3, PDE6D, CLPSL2, ATP2A3, MARK1, FAT1, MPP3, NUMA1, ARRDC2, MCM4, TRAM2, RAI14, SNRPA,
PGBD4, RNF114, ZNF766, CDR2, MYL12A, CT62, HNRNPA1, ALAD, RPL36A-HNRNPH2, USP45, TTC7A, LDLRAD4, ZBTB14, HNRNPUL1, PMAIP1, CDCA2, TCF7L2, TSEN54, KPNA2, CCDC88A, MARF1, GLB1, CACNB2, PCGF2, TXNL4B,
CHM, ARF5, IL23A, MYD88, SART3, MOSPD2, AQP6, PTGR3, ZNF490, EPHX2, DCUN1D2, AMOTL2, TP53, HLA-DPA1, ERCC6L2, PIAS3, ATAD2, PAK4, SLC20A2, ITGAV, ACCS, NAGLU, BRCA2, HIGD2B, SPAG5,
MC1R, NUP85, RCAN2, ISYNA1, ALG13, CFAP97, P3H3, DBNDD2, PGF, CHN1, ZC3H3, ADAM15, SYAP1, TRGV9, IKBKB, FXYD7, PPP1R3E, GPAT3, EIF3L, CCNO, CHMP4C, ARHGEF1, PPFIBP1, EIF2S3, GGA2,
ZAR1L, CORO2B, KRAS, ISLR2, SLC35E2A, SCNM1, CKLF-CMTM1, BCL2L13, CA13, FBXL15, COMMD4, GAS2L1, SYVN1, PNMT, NCAPH, SYT12, OSTC, WNT5A, IQSEC2, CD70, PRKCA, APBA3, CADPS2, C21orf58, TEF,
RAPH1, ICA1, TSC22D1, MAN2B1, NBDY, KMT2A, BEND6, ATP6V1A, IKBIP, ZNF184, NAMPT, OCRL, CCDC159, UBA1, LTBP4, MED23, SQSTM1, JDP2, UCHL5, ATP6V1B2, SLC11A2, S100A10, RAB3C, IL6R, NLRP14,
ASPH, DAXX, C1RL, NFE2L2, VHL, DRC4, SLC3A2, PTPN12, CHMP4B, GDF15, BACE1, NOS1AP, LMOD1, SORBS1, ZBTB1, ATF6, INSR, BAIAP2, ZFAND5, SSPN, BHLHA15, ARMCX5, PLSCR3, CFAP418, AKIP1,
MYOF, TRIM38, ENC1, CC2D2A, ADGRA3, ZNF282, MKRN2, APC, TRIM28, NLGN2, CRK, TRIM27, SECTM1, ACTR3, LRFN4, PI4KB, PYURF, EFEMP2, ANLN, ARL2, TBCB, IPO11, LRP5L, CBX3, ARHGAP32,
IL11RA, TNRC18, RO60, UQCR10, ORC4, ABCD1, ACAT2, MCM9, PKIA, FBLIM1, POU2F2, HERC5, KIAA0319, DCBLD1, SLC35F1, MRPL54, IFTAP, CDIN1, RIMOC1, MTIF2, UGGT2, ITGA10, INO80C, ATP5F1A, ECHDC1,
ZNF286B, RNF157, SLC61A1, CCT6A, ZNF432, POM121L2, MX1, LDHA, FLRT3, REPIN1, WDR11, IFFO1, SRC, AIFM1, IRGQ, PPME1, ELANE, ZNF248, ALCAM, SOCS2, BNIP1, SLFN11, CYB5R5, NVL, PLEC,
VAX2, LACC1, HCN3, PABPC1, ZNF689, ANKRD54, YOD1, ATG14, IRX5, ATE1, ADAMTS1, C4orf46, NUDT19, PEBP1, CPNE3, HSPE1, PRKAG1, GTF2E2, USP22, PLEKHA8, COMMD3-BMI1, SPRED2, PTK2, B9D1, GPR162,
AMPH, MIA3, ARHGAP31, DICER1, COQ8B, LZTS2, HES4, MBD5, PRDM5, ANKRD13C, NICOL1, ANKRD49, NCR3LG1, FADS3, BRWD1, HOXB5, PIP4K2B, ITPRIPL2, KIF1B, LRP12, AGAP1, B4GALT6, SLC30A7, TPST2, WNK1,
GPBP1, HOXA4, LCP1, RNPEP, HMGN2, ZNF34, GNS, PLCB4, DENND5B, NFIB, NELFB, WAPL, TARS3, NPTX1, SGK1, ALDH1A2, RNPS1, SLC7A2, TRAPPC10, MAP3K6, ROM1, SLC9B1, PMS2, NFAT5, MAGED2,
CDKN2A, CTDSP2, RSRC1, CNTLN, SAMD14, CDC50A, SELENOV, PBK, RARA, TMEM37, GNA11, KCNF1, SUPT16H, NPLOC4, TNNT1, DMAC2, TTYH2, ZCCHC14, SEMA3D, CCDC74B, CHST8, HMGN4, NET1, PTGES3, ZNRF3,
ZNF318, ATP11A, OLFM1, ZNF513, PPP1R16A, CFAP20, MEIS1, CTCF, CLPTM1L, LCN15, TUFT1, MRPS14, FOXD1, PIAS1, FHOD3, SIK3, TANGO2, ZC3H13, SNCAIP, TSEN15, ZNF143, EHMT2, VCAN, ATF1, TBC1D30,
KCNK1, TACC3, ANKRD39, HOXB9, THAP10, DNAJC14, TCF12, SREBF2, LRRC49, TRIP4, RUNX1, AP3M2, MAPK6, CRAT, GCLM, JADE1, ARNT2, SMAD2, ZNF205, PLCXD1, CNOT2, TAF1A, GPR37, TMEM51, NELFCD,
ADGRV1, HPSE, FBXL20, TM7SF2, WEE1, NRBP2, SLC25A32, EIF2AK3, PIAS4, FLOT1, UBE2B, MICU1, TRIM13, CAV2, KAT8, ADAM17, PTEN, ZFYVE1, EHHADH, TMEM151B, ZNF865, LSM12, AMPD2, SLC4A5, SLC13A4,
TCP11L2, RBIS, MAGIX, CHCHD10, TIMP1, INKA2, VCF2, AXIN2, N4BP3, UNC119B, ALS2, CCDC14, PAM16, ISCA2, ZNF395, NKAPD1, MTUS1, KANSL1, ADIPOR2, INTS13, BCL3, PPP1R12A, CXCL12, INO80, CLIC4,
TBC1D15, C17orf75, CCBE1, E2F7, MTMR4, BTN2A1, MYL6, LPGAT1, TPBG, ZNF334, TRAPPC9, KMT5B, HTR3B, PARD6G, MEF2A, AMOTL1, TOP3B, HDGF, ZNF33B, PIPOX, IGFL4, PTK2B, APOBEC3G, JMJD1C, SPTAN1,
DOCK7, PHC3, SLC40A1, SDC2, DEPDC5, IL12B, DGCR8, FAAP100, TRIM69, CCDC8, MPC1, WIPI1, YARS1, CTTNBP2NL, GPATCH11, GPR180, UEVLD, PRKDC, GTF3C4, ATAD2B, JMJD6, MACF1, CSTF3, FBXO4, DMXL1,
NUDT9, RIC1, IPO8, OSBPL3, ZNF696, WBP1L, ERMARD, PVR, NOC4L, TPRN, MACROH2A2, GNB2, WDR36, MAMSTR, TTC21B, RSBN1, GABARAPL1, NAE1, EPOR, MYRIP, DDIT4, SEPTIN9, SMAD3, UTP3, HSPD1,
SLC1A3, APAF1, CABP1, CDC73, RBBP5, POU2F1, SAMD13, JADE3, B3GALT4, POLR3D, TMCC3, EVI5, UBE4B, WTAP, EFHC1, ZNF227, ZFP69B, TLX3, SVOP, NKAP, TAF4B, HIC1, HNRNPD, UNC13B, SECISBP2,
SMC3, FKBP14, FBXO46, DST, CCDC126, ZNF302, KANSL1L, CHUK, SH3BP1, TMEM219, NREP, CAPZA1, UQCRC2, KCNJ11, RNF115, SKIDA1, PRSS35, NELFA, FANCB, CNNM3, METTL23, POMGNT2, NDUFB8, CENPM, CNOT9,
SLC1A4, MAP3K20, IDH1, MRPS28, MUC1, PKDCC, SPEN, AURKA, NEU1, GALM, ZZZ3, TRIO, CRLS1, MORC3, UPP2, BBS4, CLEC16A, PRPF40A, ZNF654, ZNF449, SCG3, ZNF536, HK1, ALYREF, LCORL,
PBX1, ZCWPW2, MACROD1, SPIDR, DLST, OCEL1, TMEM60, TXLNA, EFCAB14, FGFR1, KDSR, BCAP31, TMEM256, SIAH2, HAND2, TM7SF3, MAP3K3, IFT56, HOXD11, WRN, STAT1, CCDC74A, STEAP2, ANP32E, RPS6KA1,
CAPN2, SMCO4, CACNA2D4, FAM81A, ANXA9, IFRD1, PLPP3, TP53TG5, LRIG1, ZSCAN2, TMBIM6, FAM120AOS, SLC25A29, PAQR8, STX11, CSGALNACT1, PFKFB3, GIPC1, ATF7-NPFF, ANKRD44, BIRC2, CIZ1, HEMK1, USP13, ATP6V1E1,
ZBED8, DNAAF8, TNNC2, TMEM108, LIPH, MORC2, PCM1, MIR1915HG, NR2C2, MIB1, NID1, RPL7, SH3RF1, NAA15, HERC3, NABP2, CIB2, ADGRA2, PCYT1A, CLPX, DYNC2H1, TXNDC12, SPSB4, B4GALT5, DHX8,
ARID2, RNF14, SMAD1, ZNF214, TEFM, PTGR2, NDUFC2, MSTO1, HOXA9, PCNT, MRPS16, DYNC1I1, STON2, LIN54, GGNBP2, RGS7, TRMT5, TGIF1, RPL23A, DEMA1, PIGW, METTL15, CREB3L4, FLT3, PCDH7,
GLIPR1L1, CDX2, ZNF175, MAP3K5, TBCD, FNDC4, UQCC1, KAT5, CTR9, PEX16, DNAI1, AZI2, HOXD8, ACP6, FHAD1, KDM3B, EMC3, DHRS13, FAM86C1P, ADAM11, SCGB1D2, ASF1B, SPATA1, SH2B2, MARCHF10,
MZT2A, POLR3F, BEND3, NUDT12, STAG2, LGR5, KAT6B, SEPTIN1, CAVIN1, PSAP, ZKSCAN8, PSKH1, SHKBP1, TMPPE, BTBD3, CDC42BPA, SPEF2, ACTR1B, RAB23, NUP98, DNPH1, RNF19A, CPOX, PTMA, SMU1,
SOS1, SMPDL3B, ZNHIT3, NFATC4, SGF29, PNISR, ETV5, PDGFA, PCNX4, EPHX1, PPP6R1, EFNA5, HIBCH, GRTP1, C2orf92, NARF, CRY1, MDM2, PRIMPOL, GXYLT1, ZNF787, VWA8, MAX, USP6NL, COTL1,
CCAR2, WWTR1, CAPN5, SNTB2, TBX3, REXO4, P4HA1, CSPG4, ITGB1, TFG, PIGM, SEMA6A, MICB, DMTF1, IGF2, CAPN15, YTHDC1, FOXA1, CHEK2, IFT74, SEM1, EIF2AK4, IL17RD, ABCD2, RAB3D,
GAS7, RACK1, PAK3, EIF4EBP1, VPS33B, ST7, SRSF7, SMAP2, DUS1L, H1-4, ITGA5, FBXL13, SPAG4, NCOR1, TRIP10, MAP3K11, SNRPD3, TMT1A, CCN1, SKAP1, CABLES2, MYO19, NR4A2, TGFBR3, VCF1,
PBX2, SERPINH1, EGR1, NFIA, NFATC2IP, NONO, ZBTB18, RNF5, USP38, SATB1, BCL6, NUF2, PTOV1, EIF3H, TTC28, MBOAT1, GSR, ANAPC5, EFNA3, SNX15, ARMC10, CACHD1, ZBTB4, SOWAHC, RCOR1,
PANX1, COG1, ABCB10, IL17RC, CTNND1, G2E3, CEP57, RDH10, AIMP2, CSNK1G2, CDC26, REX1BD, UBL4A, ADNP, SLC24A1, PRRC2B, RRS1, ELAPOR2, PDS5A, SPRED1, ZW10, ZNF668, ZNF628, ACAP3, CACNA1A,
DKK1, TGFB1I1, SEC24D, UPF2, ECE1, FRS2, HMX3, PLK1, LRP10, ABAT, UBASH3B, INTS9, OLA1, ABCA7, ACTN1, ZNF639, SATB2, INTS14, ULBP3, CTDSPL2, ARL6IP5, XKR8, MCAM, HAUS1, FANCI,
OTUD5, ZNF605, GLA, INAVA, MRI1, KCNG3, STX18, SEMA7A, SMAD7, ZNF581, RAD23B, LEPROT, GSTP1, PTPN11, LRP3, PAPSS1, SMPD2, FOXO3, NCKAP5L, TBC1D8B, LMNB2, PDZD8, ZSCAN31, ADRM1, CABCOCO1,
NCAM1, ZNF620, FANCL, FAM3C, KATNBL1, LRRC36, PTGR1, CDKN1B, ATOSB, CDC42EP2, CHD2, SMC4, TULP4, CYREN, ANAPC11, PKMYT1, RFFL, MAPK8IP3, AMFR, IRF9, HSPA1B, GIGYF2, IFI6, LSG1, TRGV1,
TATDN2, CASKIN2, MRRF, OGFRL1, FH, PASK, FOXC1, ZNF326, ZMYM6, ASF1A, HSF1, RBMXL1, ZMPSTE24, DEPDC1, TSTD2, TMEM260, COL5A1, EMC10, POGLUT3, PSPH, SLC43A1, MMP2, INAFM1, SLC30A5, AOC1,
KCTD20, PLEKHH1, A2ML1, ENOPH1, SH3D19, PAQR4, SLFN12, PYCR3, SYDE1, CARHSP1, EBF1, SMS, DUSP22, NUCB2, TYMS, MAZ, BMP8B, SLC25A20, ZNF436, CHEK1, KCTD11, SKIC8, OVOL2, CES5A, ERCC6L,
DKKL1, CDK5R1, ZNF576, ANKRD42, GPHRB, CUL4B, FAM131A, CREB5, MRPL46, HOXD10, ZNF81, BZW1, WDR25, TPD52L2, CRTAP, ODAD1, LOC730098, HES1, RUFY3, PARP4, PIGB, CEP19, CCDC9, TLK2, ABT1,
VLDLR, HJV, MBD6, NSD3, TDRD3, BNIP3L, ATF3, UBTF, ZNF839, TTC4, KANTR, MYO5C, FAM76B, GLRX3, PKD1, DCP1A, IER2, ZBTB6, LIX1, KIRREL3, MCCC1, DCDC2B, RANBP1, FBXO34, BMI1,
IMP4, CNPY3, FGD4, CERT1, PHYHIP, TEX22, ARHGEF11, ABTB1, MSL2, DUSP10, AAK1, TBC1D19, ADAM9, MUS81, ZNF524, LETM2, SYNGR2, VKORC1, AGK, RTN4, RLIM, RBBP7, WWC2, LRRC20, MTR,
NRM, TRIP12, ABCC5, RARG, HNRNPH2, ACAP2, ARID5B, AUH, NAPEPLD, ZSWIM6, DDX51, PITPNC1, MAPK7, PRCP, LYSMD1, TMEM132A, CTTNBP2, FGGY, PRKAR2B, SMARCC2, ANTXR2, LASP1, CDS1, AFG1L, USP40,
ZDHHC24, BRD3, RGS9, COL6A5, RDH11, PARN, TCP11L1, NUP42, CFAP119, CASC3, RPL36A, EBF3, NEK2, GTF3C3, RPS19, PTP4A1, CUL2, DLX6, ARHGAP5, PAFAH1B1, GFPT1, PAK6, MVP, NRTN, TMEM100,
S100PBP, CFAP300, CHMP5, VGLL4, SNX21, RASD1, BAG3, MTPAP, TIGD2, IRX3, ZNF197, FAM168A, SLC35D2, RNASE11, CATSPERE, HSPB1, JARID2, CSNK1E, POM121, IDNK, FAM110A, COASY, PRXL2B, MIDN, SEMA3E,
SLC4A2, AK9, PRELID3A, IL1RAP, FAF1, ZNF791, HOMEZ, ZNF507, TECPR2, GLI3, SEC23IP, TMTC2, GPC3, ZSWIM9, GUCD1, SLC12A1, BICD1, PPIL6, ENO4, SLC1A5, RXRB, TXNDC11, PPP1R21, PRPSAP2, DHRSX,
INTS12, HEATR5B, CARD8, CAMTA1, SHISA2, BDKRB2, NPIPB2, NCOA2, NFKBIL1, PRKAR1A, AOPEP, CLIP1, TSPYL2, INTS5, CHST11, EYA4, UBR7, LYRM1, TMEM14C, POGLUT2, CALHM2, ADCY9, PLPP4, LEPR, FRAT2,
RAP2C, TRMT2A, PRKD1, UBOX5, ADAT2, ATP6V1G2, RMI1, ZNF136, PKD1L2, VPS11, KBTBD6, PPP3CC, TMEM205, RMDN1, LIMA1, ZNF703, ZNF713, BBLN, ANKRD10, CTBP2, ZNF48, FUT8, ING2, UBTD1, WDFY2,
NAB2, SOD2, ERBB2, BCR, IMMT, CLDN12, NDRG1, ZNF219, BMAL1, NR1D2, UIMC1, HAUS2, PRDX6, ING4, HTR3A, TAF9B, GPR146, MTA3, ZFP64, FIG4, RPGRIP1L, FBXO27, GSTA4, CSNK1A1, BAG1,
CDS2, UBN2, ACSS2, TMX4, SRRM5, GLIS2, HNRNPDL, TXNIP, HSPBAP1, LRRC63, RIC8B, NBPF12, FHIP1B, FAM13A, TMEM259, DUSP16, ZNF114, PPP2CB, MNT, SMIM10L2A, ENAH, AGFG1, SPG21, NR3C2, VPS36,
SRGAP3, POLR2A, RASA2, RPRM, RAD9B, GK, CD24, WHAMM, TRIM5, RPL17, SNRPD2, ELOVL1, DHX29, ASAP3, SRSF5, TEP1, CHD9, ONECUT1, LDLR, AURKAIP1, PTPN21, CAMK1, SLC39A1, ACTMAP, MISFA,
CEP170, COQ10A, HEXIM1, C1GALT1, VRK3, LDAF1, LAMP1, TAOK2, ETV6, TBC1D8, PEF1, XPC, FBXL5, AKAP10, DYNC2I2, PRDM2, ZNF221, UNK, ACIN1, HHAT, WDR31, UBR5, ZBED11, NUDT13, PRRC2A,
PHC1, SAV1, FAN1, GBA1, IDH3A, BICDL1, RFTN1, DPYD, TPM4, ODR4, LIN28B, SINHCAF, ACTRT3, HMGA2, WTIP, CKLF, NHSL3, AXIN1, FBXL19, KAT2B, XBP1, ZFYVE26, CPEB2, R3HCC1, IMPA2,
FAM171B, CTDSP1, NSFL1C, NEDD4L, VSIG10, MAFK, SRSF4, PIWIL2, RNF181, PTPDC1, TMBIM4, ZNF280D, EPHA4, SEMA3B, DNAJC16, LPCAT4, FAM217B, OPA1, SREK1, SMIM14, MPP7, ZNF226, VARS2, SEMA6B, ARL5B,
RELCH, FIGN, ZNF155, MTRF1L, NFKBIA, SUZ12, ESR2, CORO1A, UST, TBPL1, NDUFS7, CCND2, MSANTD2, TSHZ3, ARL4C, PRKCSH, NBAS, ZNF230, IFT140, METTL9, ZNF609, HSPA5, TRAPPC8, DDI2, TRIM35,
ADGRL1, BCAR1, ENTREP2, NOTCH1, RGS5, AIG1, CHFR, DRC8, PLPP5, ACACA, C2CD3, SLC6A6, RPL9, F2RL1, PROCA1, SOAT1, RBFOX2, ORAI3, RALY, UBR3, PWWP2A, ARB2A, CASP3, MEX3C, DYNC1I2,
THADA, MCIDAS, TAP1, ATP2B1, TRMT61A, CAAP1, KIAA0232, SRA1, GNAT2, SLC35E4, CNOT6, PSMB3, SPAG1, GREB1L, TP53RK, ZDHHC14, YPEL3, MISP3, VSNL1, HSPA2, ALG5, PTPN14, DEDD, GPR39, ANKUB1,
RTL8B, ZNF521, VANGL2, SLC9A6, ANKRD20A4P, SLC25A15, UCP2, NHSL1, HOXA3, SLK, ASGR1, NAA20, ADRA1B, CFAP74, ARHGAP27, CDKL3, PITPNM1, CCDC32, AGPAT1, AQP4, ATXN1L, ZNF461, DYNLT3, NFE2L1, TMEM256-PLSCR3,
PPP1CC, EED, NSG2, WDR86, TLE6, PTPRG, RANBP9, NDUFC2-KCTD14, ARMC6, R3HDM2, CCDC107, ANO10, COMMD3, CDHR2, KLHL42, DOC2A, DLGAP3, HNRNPA2B1, SSBP2, TOMM40L, ZNF625-ZNF20, ILF3, ARHGEF10, NAA16, RESF1,
ZNF75D, NUP35, WNK3, COX20, ARHGAP44, PPP2R2C, ZNF799, PRRG1, OSMR, MTERF2, SULT1C2, OTUD4, ZNF770, LRRC57, ANKS3, ADAP2, ELP1, KRT8, PSD, SPR, RABEP1, MAP4, PTPRU, PFN2, MFN1,
VPS51, ZMAT3, ATAD3A, PHPT1, EI24, FBXW8, ITPRIP, TP53BP2, ZNF43, PACS1, DOCK1, GLYATL2, ALDH7A1, ZFHX4, PLEKHA3, ZNF274, UBAP2L, ANKRD16, ZMAT5, ZBTB37, HAS3, PHKG2, TRAF4, PGBD2, CORO1B,
SMAD6, TSC22D4, RC3H2, MRPL38, ANP32A, GABBR1, C15orf61, CNNM4, WDR24, ZNF224, VPS45, UBFD1, TRIM14, SORBS3, FRG1, PRDX3, TJP1, YARS2, TEX38, TRMT44, HSPE1-MOB4, TLCD3B, MAML3, ARIH1, C2CD2L,
COPS7B, PPIL1, HOXA10, HIVEP1, HSPA1A, PPFIA1, NNMT, FAM117B, ARHGEF12, DOK1, IQGAP2, GSTO1, PATZ1, GPATCH3, C1R, DNM2, MCFD2, SCARB1, FASTKD5, TMC7, TESMIN, SELENOH, DCAF13, C1orf21, HILPDA,
SCN3B, ARK2N, SS18, KIAA1586, TPR, C1QTNF1, BMERB1, KLHDC10, AHCTF1, MEGF6, MME, VPS13B, SPPL2A, PNPLA7, ANXA2, RAI1, TEAD2, FIZ1, PTPN4, ZMYM1, PAIP2, STOX1, PIH1D2, HINT2, EXOSC3,
HAS2, EPCAM, KLHDC8B, EML2, SMG1, SLC7A5, ACTL6A, KLHL9, PEDS1, CREM, POLI, ZC3H12A, MEN1, AP1S1, YAF2, ITPR2, PLAA, LOX, C5orf15, SKAP2, SIAH1, BACH2, JOSD1, STOML2, TRIM24,
LAMA3, MXRA7, NFKBID, DLC1, UBAP1, COMMD6, NCOR2, RHOBTB3, MYC, PPHLN1, B4GALT7, LGR4, TRIB1, FRA10AC1, SLC9A8, PEX3, HEG1, VPS26C, EXD3, VPS37D, LAMB1, ZNF292, NSUN6, LRP6, ITGA3,
CWF19L1, HPS6, PITX2, ACAA1, VPS13D, ACOX3, UBE2E1, PAN2, GATAD2A, SLC44A1, TBX6, KRT13, MKRN1, AVPI1, EFCAB6, GARIN5A, IFT54, FYRD1, NXN, ZMYND8, DUSP6, KIAA0930, ATPAF1, PTCH1, PIKFYVE,
AP2M1, LOXL3, CDC42SE1, PXT1, CLMP, SNX3, PBLD, RUSC1, STOML1, HOXC4, UBE3A, ETFDH, FRAT1, TRIM8, HUWE1, XRCC2, IL13RA1, HSP90AA1, LSM14B, MASP1, SALL1, ZNF580, AKAP1, GLYATL1, CASP9,
EGFR, GRB2, MRPL37, ZNF76, TP73, ANO5, SMIM10L2B, ETV1, IGFBP6, TUBA1C, SAR1A, KCTD9, LMO4, ETS2, RHOC, GPX4, PDXDC1, SLC25A25, WDR44, PCCA, HNRNPLL, GGPS1, SREBF1, ASS1, PRSS12,
IL6ST, PDCD10, HOXD13, ACVR1, ANKRD23, THSD4, GRM2, INPP5F, RPL21, MYADM, MED13L, MAP4K5, FNTB, TRIM59, SMYD2, VPS28, CIT, GNAO1, C11orf68, ERC1, STUM, GRWD1, TENT2, VAT1, APOBEC3F,
UBE3C, WHR1, PDE8A, FA2H, FBXW2, STEEP1, PHLDA1, ATXN1, IKZF3, ZNF540, TYW1, MRPL3, NDE1, MYH9, LAMB2, ELAVL1, VAPA, ALDOA, HAPSTR1, PRP4K, ABLIM1, VPS26A, MSL1, CACNA2D1, CLK1,
C1QTNF2, SERPINI1, TMEM214, TXNRD2, HSF4, PPA2, NIPBL, MAP3K9, DHX9, PUM1, ARL6IP6, HOXB3, BRPF3, ITPRID2, SLC38A6, TRAPPC5, SLC25A35, NR6A1, EOLA1, FIS1, NDUFS2, ATP6V1G2-DDX39B, SIX2, HMBOX1, ABITRAM,
MYO18A, CISD3, APPBP2, PHIP, SULF2, GCNT2, STAT2, RAD51D, BPNT2, PSMD10, KIAA1671, BAX, ZNF263, WDFY3, SERPINB1, DGAT1, WLS, RASGRF1, USP11, AP3B1, EPC1, CORO1C, CRKL, PRR15, SEC14L5,
PICALM, ATL1, EIF5A2, CDK5, VMA22, HSD17B7, GATAD1, PELI2, MCTP1, CMTM4, MFHAS1, PMVK, TFE3, MTREX, PHACTR4, DUSP1, COL4A5, IST1, DYNLT2, ZNF503, MLNR, FASTKD1, GFM1, CLOCK, PJA2,
MTHFD1L, MINDY2, PPARD, EXTL2, ZFAND1, TMED2, POU3F1, FUZ, MED24, SGSM2, GPD2, ZNRF2, PGAP1, STMND1, CYP26B1, IGF1R, SH3GL1, FBH1, PHLDA3, SANBR, VMP1, USP37, PHF21A, DENND4C, ANKRD26,
SEC63, SSBP4, KIF2C, PPIC, ZNF775, CDT1, NUTF2, YWHAE, ACOT7, ROCK2, ZNF473, PISD, AHRR, TBC1D9, FGF21, REV3L, CEP76, COL4A6, TNIP1, TXNDC15, PCLAF, RPL27A, MARVELD1, NANP, SLC9A5,
HDAC5, ZNF579, CEBPB, NENF, NEK7, DIMT1, DYNLL1, GPSM1, SLC6A8, PAPOLA, PSD3, PANK2, CILK1, SMAD4, PLAUR, PCBD2, PTPRJ, ZDHHC8, ARHGAP21, PDF, EIF2B5, STIMATE, LIAS, BTK, PTPRD,
FNBP4, ARID4A, NCBP1, POLG, CACNB1, MEF2C, FRMD4B, RBM14, GALK2, ZNF697, CCNI, PIGN, POLK, KDM5A, SDC4
